Phenotype: Unicornuate uterus
Species: Homo sapiens
Database: Human Phenotype Ontology gene annotations
Description: A uterus that has a single horn, with a banana-like shape that may or may not have a secondary rudimentary uterine horn.
Identifier: HP:0031909
Parent terms: is a Abnormal uterus morphology

Genes with this phenotype in their diseases (1):
- GNB2 (G protein subunit beta 2): neurodevelopmental disorder with hypotonia and dysmorphic facies (OMIM:619503, 1/12)
